Organism: Drosophila melanogaster
Source: Gene Ontology annotations
Aspect: cellular component
Evidence codes: IBA biological aspect of ancestor; IEA electronic annotation; IPI physical interaction

Genes annotated directly (3):
- Afg3l2 (AFG3 like matrix AAA peptidase subunit 2): part of, IPI with Spg7 PMID:33075064; IBA; IEA
- Spg7 (Paraplegin): part of, IPI with Afg3l2 PMID:33075064; IBA
- YME1L (YME1 like ATPase): part of, IBA

GO term: m-AAA complex
Protease complex of the mitochondrial inner membrane that is involved in mitochondrial protein turnover and in processing of proteins imported into mitochondria.
Identifier: GO:0005745
Parent terms: is a inner mitochondrial membrane protein complex; is a peptidase complex
